Gene set: MP_ABNORMAL_VOMER_BONE_MORPHOLOGY
Species: Mus musculus
Database: MSigDB 2026.2.Mm, Mammalian Phenotype Ontology
Description: any structural anomaly of the triangular flat bone of the nasal septum
Exact source: MP:0000098

Members (12):
- Gsc (goosecoid homeobox)
- Apaf1 (apoptotic peptidase activating factor 1)
- Arl6 (ADP-ribosylation factor-like 6)
- Tbx22 (T-box 22)
- Loxl3 (lysyl oxidase-like 3)
- Dlx5 (distal-less homeobox 5)
- Kcnj2 (potassium inwardly-rectifying channel, subfamily J, member 2)
- Hyal2 (hyaluronoglucosaminidase 2)
- Chuk (conserved helix-loop-helix ubiquitous kinase)
- Vax1 (ventral anterior homeobox 1)
- Mn1 (Mn1 proto-oncogene, transcriptional regulator)
- Trps1 (transcriptional repressor GATA binding 1)
